# VEGFR3 signaling in lymphatic endothelium

Organism: Mus musculus
Source: NCI-Nature Pathway Interaction Database, Enrichment Map gene sets
Note: members projected from human orthologs

Genes (25):
Itga1, Flt4, Mapk14, Rps6ka1, Col1a1, Pik3ca, Itga4, Fn1, Vegfc, Mapk1, Grb2, Map2k4, Crk, Col1a2, Akt1, Itga2, Vegfd, Pik3r1, Sos1, Itga5, Itgb1, Mapk3, Creb1, Shc1, Mapk11
